# Acute Kidney Insufficiency

Organism: Homo sapiens
Source: Harmonizome dataset DisGeNET Gene-Disease Associations
Set type: disease
Association: gene-disease associations curated from genetic association studies
Measurement: genetic association by data aggregation from genome-wide association and other genetic association studies

Genes (88):
A2M, ADAMTS13, AFM, AHSG, ALB, AMBP, AMN, ATP5F1B, AVP, B2M, BAX, BDKRB2, C3, CCR5, CD44, CLU, CP, CST3, CYP2C19, CYP2C9, CYP2D6, EDN1, EGFR, EPHX2, EPO,
FSTL1, G6PD, GAS6, GC, GFER, GPNMB, GSK3B, GSTA1, GSTM2, GSTP1, HAVCR1, HBEGF, HBG2, HEXB, HMOX1, HP, HPX, HSPA1A, IFNA2, IGF1, IGFBP1, IL10, IL20, IL6, INS,
KLK1, KNG1, LCN2, LRP2, MPO, MTHFR, NFE2L2, NFKB1, NOS2, NOS3, NPPA, NQO1, OCLN, ORM1, PLG, POMC, PPARG, RAPGEF3, SERPINA1, SIRT1, SLC11A1, SLC22A12, SLC22A24, SOD1, SPP1,
TF, TFF3, TGFB1, TLR2, TLR4, TNF, TNFRSF12A, TP53, TTR, UGT1A1, UGT1A9, VEGFA, VWF

Link: https://www.disgenet.org/browser/0/1/0/C1565662
